peptidyl-threonine phosphorylation
Homo sapiens, Harmonizome dataset GO Biological Process Annotations 2025

The phosphorylation of peptidyl-threonine to form peptidyl-O-phospho-L-threonine. (Gene Ontology, GO_0018107)

Link: http://amigo.geneontology.org/amigo/term/GO:0018107
Set type: biological process
Association: gene-biological process associations from curated gene annotations
Measurement: association by literature curation

Genes (37):
TBK1 WNK1 DYRK1A NLK ACVR1B CDK5 MAP3K10 OXSR1 TAF1 WNK3 CSNK2B HIPK3 MYLK2 CDK10 PDPK1 CHEK1 CAMK2D PRKCA STK39 ACOD1 TNKS AKT1 LMTK2 PRKDC CDK5R1
TTBK1 CAMK2A STK11 PRKD1 PRKD2 HIPK2 PRKCD MAPK1 CDK1 GDNF LRRK2 MAPK8
